plus-end directed microfilament motor activity (GO:0060002)
Mus musculus, miEAA, GO Annotations indirect mature

microRNAs (8):
mmu-miR-124-3p mmu-miR-149-5p mmu-miR-15a-5p mmu-miR-17-5p mmu-miR-31-5p mmu-miR-340-5p mmu-miR-541-5p mmu-miR-9-5p
